Cerebral palsy spastic quadriplegic
Homo sapiens, Enrichr library Rare Diseases GeneRIF Gene Lists

Set type: genes associated with a disease
Resource: https://www.ncbi.nlm.nih.gov/gene/about-generif

Genes (29):
ADD1, ADRB2, ALOX5AP, ANXA5, AP4S1, ARX, CBS, CXCL8, F2, F5, F7, FGB, IL10, IL1RN, IL4, IL6, LTA, MBL2, MTHFR, NOS2, NOS3, PDE4D, PLAT, PROCR, SERPINB2,
SERPINE1, TFPI, THBD, TLR4
